# GATA6 25053715 ChIP-Seq YYC3 Human

Organism: Homo sapiens
Source: Enrichr library ChEA 2022
Set type: target genes near binding peaks of a transcription factor in ChIP experiments
Resource: https://maayanlab.cloud/chea3/

Genes (1639):
AADAT, AAMP, ABCA7, ABCB10, ABCB6, ABCC1, ABCC2, ABCC4, ABCD1, ABCD3, ABCD4, ABHD12, ABHD15, ABHD4, ABHD6, ACBD3, ACE, ACER2, ACIN1, ACOT7, ACP6, ACSF2, ACSM2B, ACSM3, ACSS1,
ACTN4, ACVR1, ACVR1B, ACVR2A, ACYP1, ADAM15, ADAM32, ADAM8, ADAM9, ADAMTS17, ADAR, ADAT1, ADAT3, ADCK1, ADIPOR1, ADM, ADORA2B, AGFG1, AGFG2, AGTPBP1, AHCTF1, AHNAK, AHR, AHRR, AIDA,
AIF1, AIG1, AK2, AKAP14, AKAP5, AKR1C1, AKR1C3, AKR7L, ALAS1, ALCAM, ALDH18A1, ALDH3A1, ALDH3A2, ALG14, ALG6, ALG8, ALKBH5, ALOX15, ALOXE3, AMBRA1, AMFR, AMIGO2, AMOTL1, ANKFN1, ANKRD13B,
ANKRD13D, ANKRD2, ANKRD36, ANKRD36B, ANKS4B, ANLN, ANO8, ANP32B, ANP32E, ANXA11, ANXA2, ANXA4, AP1M1, AP2B1, APIP, APOBEC2, AQP10, AQP11, ARF5, ARF6, ARFGEF2, ARHGAP11B, ARHGAP12, ARHGAP17, ARHGAP21,
ARHGAP27, ARHGAP28, ARHGAP5, ARHGAP6, ARHGDIG, ARHGEF1, ARHGEF10L, ARHGEF12, ARHGEF16, ARHGEF17, ARHGEF2, ARID1B, ARID2, ARID5B, ARL14, ARL2, ARL4C, ARL5B, ARMS2, ARNT, ARRB1, ARRDC3, ASB2, ASH1L, ASPA,
ASPM, ATF1, ATF6, ATG4C, ATP11B, ATP1A1, ATP1B1, ATP6V0A1, ATP6V0A2, ATP8B1, ATXN2L, ATXN7L2, AUP1, AURKAIP1, B3GALNT2, B3GALT2, B3GNT3, B3GNT6, B4GALT3, BACE2, BAHCC1, BAIAP2L2, BAMBI, BAZ1A, BAZ2A,
BCAR3, BCAS2, BCDIN3D, BCL10, BCL11B, BCL2L1, BCL2L14, BCL2L15, BCL9L, BEST1, BHLHA9, BHLHE40, BIRC3, BMP8B, BMPR1A, BMS1, BPTF, BSDC1, BTBD3, BTG1, BTG2, BTRC, BZW1, C2CD2L, C4BPA,
C4BPB, CA14, CA2, CA4, CAB39, CABIN1, CACNA1S, CACNA2D3, CACYBP, CADPS2, CALCOCO1, CALM1, CALM3, CAMK1D, CAMK2G, CAMTA2, CAPN1, CAPN10, CAPN11, CAPN2, CAPRIN2, CAPZA1, CAPZB, CASD1, CASKIN2,
CASP4, CAST, CASZ1, CAT, CBFB, CBLN3, CBR4, CBY3, CC2D1B, CCDC18, CCDC34, CCDC47, CCDC6, CCDC77, CCDC83, CCDC85C, CCDC88C, CCL1, CCL28, CCM2, CCNT1, CCNT2, CD247, CD2BP2, CD46,
CD55, CD58, CD84, CDC14A, CDC20, CDC42BPG, CDC42EP4, CDC73, CDCA3, CDH24, CDHR1, CDK10, CDK13, CDK18, CDK3, CDK4, CDKL1, CDKN1A, CDKN1C, CDS1, CEACAM18, CEBPB, CELA2A, CELA3A, CELA3B,
CENPA, CEP55, CEP76, CERK, CES2, CFC1B, CFLAR, CGN, CHD1, CHD1L, CHFR, CHI3L1, CHKA, CHML, CHPT1, CIMAP1B, CISH, CITED4, CKB, CKS1B, CLCN6, CLDN2, CLDN4, CLDN7, CLDN9,
CLDND2, CLEC11A, CLINT1, CLN8, CLTC, CMAS, CMKLR1, CMTM6, CNN3, CNNM3, CNTNAP5, COBL, COBLL1, COG1, COMTD1, CORO1C, CORO2A, COX10, COX19, COXFA4L2, CPA6, CPD, CPEB4, CPNE3, CPSF6,
CRADD, CREB3L1, CREM, CRK, CRLF3, CRLS1, CRTC2, CRY1, CSF1, CSF3, CSK, CTBP2, CTDSPL, CTNNBIP1, CTSE, CTSK, CTTN, CUL2, CUTC, CWC15, CXCL3, CXCL5, CXXC5, CYB5R3, CYP17A1,
CYP2A6, CYP2A7, CYP2C18, CYP2C19, CYP3A43, CYP4F2, DAAM1, DAB2, DAB2IP, DACT3, DAD1, DAPL1, DAPP1, DARS2, DBF4B, DCAF5, DCAF6, DCAF7, DCAF8, DCLRE1C, DCPS, DDAH1, DDIT4, DDOST, DDX11,
DDX31, DDX3X, DDX42, DDX47, DDX59, DEDD, DEGS1, DEGS2, DENND2D, DGKA, DGKD, DHCR24, DHRS1, DHRS11, DHRS3, DHRS7, DHX9, DIABLO, DKK1, DLGAP5, DLST, DLX2, DMKN, DNAJC11, DNAJC14,
DNAJC16, DNAJC3, DNASE1, DNASE1L3, DNM2, DOCK6, DOCK9, DPCD, DPH1, DPH2, DPM3, DPY19L1, DPY19L3, DR1, DRC12, DRC8, DTX2, DTX4, DUSP2, DUSP4, E2F1, E2F6, ECHDC1, EDEM2, EDEM3,
EDN1, EEF1A1, EEF1G, EEIG1, EFNA1, EFNA3, EFNA5, EFNB2, EGLN1, EHBP1, EHBP1L1, EHD1, EHD4, EHF, EID3, EIF1, EIF2B3, EIF4EBP2, EIF5A2, ELF3, ELOVL1, ELP3, ENC1, ENO1, ENO2,
ENO3, ENSA, EPB41, EPB41L2, EPC1, EPHB3, EPN3, EPS8L3, EPX, ERC1, ERLIN1, ERN2, ERP29, ERRFI1, ESRP2, ESYT1, ETFA, ETHE1, ETV2, EVPL, EXO1, EXOC7, EXOSC1, EXOSC10, EXOSC8,
EXT2, F10, F11R, F7, FAF1, FAM111A, FAM151A, FAM151B, FAM168A, FAM174B, FAM3C, FANCF, FASN, FBXO2, FBXO28, FBXO34, FBXO45, FBXO9, FCAMR, FCGBP, FDPS, FDX1, FGF8, FGGY, FMN1,
FMNL1, FNBP1L, FNTB, FOS, FOXA1, FOXH1, FOXJ3, FOXK1, FOXK2, FOXM1, FOXN2, FOXN3, FOXN4, FOXP1, FREM2, FRMD5, FSD1L, FST, FTH1, FTL, FUBP1, FUT1, FXYD5, FXYD7, FZD5,
GABARAPL1, GABPB2, GABRP, GADD45A, GALC, GALE, GALNT2, GALNT5, GAMT, GART, GATA6, GBP2, GBX2, GCDH, GCNT1, GCNT2, GDE1, GDF11, GDF15, GEMIN7, GGCT, GGH, GGNBP2, GGTLC2, GJA3,
GLCCI1, GLRX2, GLS, GLYCTK, GMEB1, GMEB2, GMFB, GNB3, GNG3, GOLPH3, GORAB, GPATCH1, GPATCH3, GPD2, GPHN, GPHRA, GPN2, GPRC5C, GPRIN2, GRHL2, GSG1, GSTA5, GSTM3, GSTM4, GSTO1,
GSTP1, GTF2A1, GTF2B, GTF2H1, GTF2IRD2, GTF3C2, GTPBP4, GTSF1L, GUCA2A, GUCY1A2, GULP1, GZF1, H6PD, HABP2, HAPLN2, HBA1, HBP1, HEATR1, HECTD1, HECTD3, HELB, HELLS, HEPACAM2, HERPUD1, HES1,
HES4, HES7, HEXIM2, HEY1, HHAT, HIC1, HIF1A, HIF3A, HINT1, HIVEP2, HJURP, HK1, HKDC1, HMGCS2, HMGN4, HMOX2, HNF1B, HNF4A, HNRNPA3, HNRNPF, HNRNPH1, HNRNPR, HNRNPU, HNRNPUL1, HOMER2,
HOMEZ, HOOK2, HOXA4, HOXB2, HOXC4, HPGD, HPX, HSD11B1, HSD3B1, HSDL2, HSPB3, HSPBP1, HSPE1, HTATIP2, HTR6, IARS2, ICAM2, ID1, ID3, IDH1, IER5, IER5L, IFI6, IFITM2, IFITM5,
IFRD2, IGF2BP1, IGFBP3, IGSF3, IGSF9, IKBKE, IL17RE, IL1R1, IL20RA, IL22RA1, IL33, IL4R, ILF2, ILF3, IMP3, INF2, ING1, ING5, INO80, INPPL1, INSIG2, INTS6, IQGAP2, IRF2BP2, IRF9,
IRS1, ISG20, ISL2, ITGA2, ITGA3, ITGB1, ITGB8, ITIH2, ITLN1, ITPKC, ITPRIP, ITSN2, IVNS1ABP, IWS1, JAG1, JUN, JUNB, JUP, KANK1, KAT2B, KBTBD2, KCNAB2, KCNE3, KCNG3, KCNH1,
KCNH8, KCNJ2, KCNK15, KCNQ1, KCTD1, KCTD20, KCTD3, KDELR2, KDM2B, KDM4B, KIAA0319L, KIAA0408, KIAA1217, KIF17, KIF21A, KIF26B, KIF5B, KIFC1, KIFC3, KITLG, KLF5, KLF6, KLF9, KLHDC2, KLHDC8A,
KLHL20, KLHL21, KLK10, KLRC2, KPNA6, KRAS, KRT15, KRT18, KRT19, KRT24, KRT3, KRT8, KRT80, KRT86, KRTAP4-1, LAD1, LAMB3, LAMC1, LAMC2, LANCL2, LAPTM4A, LAPTM4B, LARP4, LATS1, LDHA,
LDHAL6A, LDHC, LDLR, LECT2, LENG9, LGALS3, LGR5, LIG3, LIN28A, LIN9, LIPH, LIPT2, LIX1, LMNB1, LMO4, LMO7, LMTK2, LPAR2, LPCAT3, LPGAT1, LRCH1, LRIG1, LRIG2, LRIG3, LRP10,
LRP2, LRP5, LRP8, LRRC27, LRRC37A3, LRRK1, LRTOMT, LSG1, LSM14A, LSS, LTBP4, LY6G5C, LYPLA1, LYRM1, LYZ, MACC1, MAFG, MAGI3, MAML2, MAP3K13, MAP4K4, MAPK13, MAPK3, MAPRE2, MARCKS,
MATN2, MAZ, MBD6, MBNL3, MBOAT7, MBTPS1, MCM3, MDH1, MDK, MDM2, MDM4, MDN1, ME3, MED13, MED13L, MED18, MEF2C, MEGF6, MEIG1, METAP2, METRNL, METTL13, MFHAS1, MFN2, MGAT3,
MGAT4A, MGST2, MGST3, MIB2, MINPP1, MIS12, MKI67, MLEC, MORN1, MREG, MRPL17, MRPL27, MRPS23, MRPS9, MS4A6A, MS4A7, MSH3, MST1R, MSTO1, MSX2, MT1B, MTF2, MTHFD2, MTHFR, MTHFSD,
MTIF3, MTMR11, MTMR4, MTOR, MUC1, MUC13, MUC2, MUC20, MUL1, MUTYH, MVP, MXI1, MYC, MYCBP2, MYL12A, MYL6B, MYO6, MYOF, MYOM1, MYT1L, NAA20, NAP1L1, NAV2, NBPF15, NCEH1,
NDUFB7, NDUFC2, NEBL, NECAP2, NEK3, NEK9, NENF, NFAT5, NFE2L1, NFE2L2, NFKBIA, NFYC, NGLY1, NHEJ1, NIN, NIPAL1, NIPAL2, NIPBL, NIPSNAP1, NKIRAS2, NLN, NME7, NMNAT1, NOB1, NOP58,
NOS2, NOSTRIN, NOTCH2, NPAT, NPBWR1, NPL, NQO1, NR0B2, NR1D1, NR1H4, NR2F2, NR5A2, NRCAM, NRG4, NRP1, NRXN3, NSUN4, NTAN1, NTN4, NTRK1, NUAK2, NUCB1, NUCB2, NUCKS1, NUCLEOLIN,
NUDC, NUF2, NUP153, NUP210L, NUP88, NUPR1, NUSAP1, NVL, NXPH2, OAT, OCRL, ODAM, OLFML1, OPN3, OR10A3, OR1D2, OR1F1, OR2S2, OR9Q2, ORAI1, OSBP, OSBPL11, OSBPL7, OSBPL8, OSGEPL1,
OTUD7B, PABPN1, PACSIN3, PADI2, PADI6, PAFAH2, PALM3, PAN2, PANX2, PARD3, PARD6B, PARK7, PARP14, PARP4, PARP6, PATZ1, PAWR, PAX2, PBX1, PCBP1, PCBP2, PCDH1, PCDH9, PCF11, PCGF2,
PCK2, PCSK4, PDCD2L, PDCD5, PDE4C, PDE4DIP, PDGFB, PDHA1, PDHX, PDIA5, PDIK1L, PDLIM1, PDSS1, PDZD8, PDZK1, PDZK1IP1, PEAR1, PEG10, PER3, PET117, PEX10, PEX13, PEX16, PF4, PFN3,
PGAM1, PGBD2, PGBD4, PGD, PHC2, PHC3, PHF12, PHGDH, PHPT1, PHTF2, PHYH, PI4KB, PICALM, PID1, PIGH, PIGM, PIGU, PIGV, PIK3C2G, PIM3, PIP5K1A, PIWIL1, PIWIL3, PKDCC, PKP2,
PKP3, PLA2G10, PLA2G12B, PLA2G2A, PLA2G4E, PLAU, PLAUR, PLCB4, PLCD3, PLD1, PLEC, PLEK2, PLEKHA6, PLEKHA7, PLEKHG3, PLEKHM2, PLK3, PLK4, PLLP, PLTP, PLXDC1, PLXNA2, PMF1, PNKD, PNLIPRP1,
PNMA2, PNP, POC1A, POFUT4, POGK, POGZ, POLA2, POLD3, POLD4, POLG, POLR1D, POLR3B, POLR3E, POP4, POU2F1, PPA1, PPARG, PPARGC1A, PPIC, PPIH, PPM1D, PPM1H, PPOX, PPP1R12C, PPP1R13L,
PPP1R14B, PPP1R15A, PPP1R3E, PPP2R5B, PPP3R1, PPP3R2, PPP4R2, PRCC, PRDM2, PRDX6, PRICKLE1, PRKAB1, PRKACB, PRKCA, PRKCD, PRKD2, PRM1, PRMT1, PROCA1, PROX1, PRPF19, PRPF3, PRPF38B, PRSS41, PRTFDC1,
PSMB10, PSMB3, PSMB4, PSMD11, PSME1, PSME3, PSRC1, PSTPIP1, PTGER1, PTGFRN, PTGR1, PTK6, PTP4A2, PTPN14, PTPRH, PTPRQ, PTPRR, PTTG1IP, PUM1, PUS1, QSER1, QSOX1, QTRT1, RAB11A, RAB14,
RAB21, RAB27B, RAB38, RAB3D, RAB43, RAB4A, RAB5B, RAB6A, RABEP2, RABGAP1L, RAD18, RAET1E, RALGAPA1, RALGAPA2, RALGPS2, RAP1A, RAP2A, RAP2B, RAPGEFL1, RARA, RARB, RARG, RASAL1, RASEF, RASGRP3,
RASSF10, RASSF3, RASSF4, RAVER1, RBBP5, RBBP6, RBBP8, RBM15, RBM17, RBM39, RBM47, RBM4B, RBM8A, RCAN3, RCBTB1, RCN1, RDH11, RDH12, RDH5, REEP6, REG3A, REG4, RELT, REPS1, RERE,
RETSAT, REV3L, RFWD3, RGN, RGP1, RGS5, RHBDD2, RHOC, RHOD, RHOF, RIMS2, RNASE4, RND3, RNF111, RNF113B, RNF114, RNF138, RNF139, RNF14, RNF145, RNF186, RNF187, RNF19B, RNF207, RNF208,
RNF220, RNF34, RNF41, RNF43, ROBO1, ROPN1B, ROR1, RPA2, RPL11, RPL22, RPL23, RPL5, RPL7L1, RPP25, RPS24, RPS27, RPS6KA4, RPTOR, RRAGB, RRBP1, RSBN1, RSF1, RSPRY1, RSU1, RTKN,
RTN3, RUMY1, RUMY2, RUMY4, RUNDC1, RUNX1, RXFP4, S100A10, S100A11, S100A13, S100A16, S100A2, S100PBP, SAMD13, SAMD5, SAP130, SART3, SATB2, SBF1, SCAMP1, SCAP, SCEL, SCFD1, SCNN1A, SCO2,
SCT, SCYL3, SDC1, SDC4, SEC14L4, SEC23IP, SEC61A2, SEH1L, SEMA3F, SEMA4G, SEMA5A, SENP1, SEPHS2, SERBP1, SERINC3, SETD5, SETD7, SF1, SF3A3, SF3B4, SFN, SFT2D2, SGPL1, SGPP2, SH2D4A,
SH3BGRL2, SH3BP1, SH3GL3, SH3GLB2, SH3RF1, SH3RF2, SH3TC1, SHANK2, SHISA4, SIAE, SIK3, SIN3A, SIX1, SKI, SLC12A8, SLC13A2, SLC15A2, SLC16A5, SLC16A6, SLC19A2, SLC1A3, SLC1A5, SLC22A5, SLC25A12, SLC25A24,
SLC25A29, SLC25A33, SLC26A9, SLC27A5, SLC28A2, SLC2A1, SLC2A8, SLC30A1, SLC30A10, SLC30A7, SLC34A3, SLC35B1, SLC35C1, SLC35D2, SLC35F2, SLC38A4, SLC38A6, SLC39A14, SLC39A4, SLC3A1, SLC44A3, SLC45A3, SLC46A3, SLC6A9, SLC7A2,
SLC7A5, SLC7A7, SLC9A1, SLC9A2, SLCO1B3, SLCO3A1, SLFN12L, SLFN5, SMAD7, SMAGP, SMARCE1, SMG5, SMG7, SMNDC1, SMTN, SMYD3, SNAI3, SNRK, SNX27, SOAT1, SOCS7, SOX9, SP3, SPATS2L, SPC24,
SPEN, SPINK1, SPINT1, SPIRE1, SPOP, SPPL2B, SPRR2A, SPSB1, SPTAN1, SPTBN4, SQSTM1, SRCAP, SRCIN1, SRGAP1, SRL, SRP54, SRP9, SRRM1, SRXN1, SSBP3, SSH1, SST, SSU72, ST3GAL6, ST6GALNAC1,
ST7L, STAG1, STAMBPL1, STAT2, STAT3, STAT6, STC2, STK11, STK25, STK32C, STK40, STON2, STRN, STT3B, STX6, STXBP5, STYK1, SUCLG1, SUGT1, SULT2B1, SUOX, SUPT4H1, SURF6, SUV39H2, SVIL,
SYDE2, SYF2, SYMPK, SYN2, SYS1, SYVN1, TAF10, TAF1A, TAGLN, TARDBP, TARS2, TAS2R38, TATDN3, TAX1BP1, TBC1D10B, TBC1D14, TBC1D21, TBC1D4, TBC1D5, TBC1D9, TBCA, TBCE, TBL1X, TBX3, TBX4,
TCF21, TCP11L1, TDRD3, TDRKH, TEAD4, TECR, TERF2, TFAP2C, TFCP2, TFPI, TGFBR3, TGIF1, THAP1, THAP2, THBS1, THBS3, THEM4, THRAP3, THRB, THSD7A, THUMPD1, TIMM10, TIMM22, TIMM9, TINAGL1,
TJP1, TLCD1, TLE1, TLN2, TM2D1, TM9SF2, TMC5, TMC6, TMCO2, TMCO6, TMEM101, TMEM106C, TMEM120B, TMEM123, TMEM125, TMEM126B, TMEM135, TMEM138, TMEM141, TMEM150B, TMEM167A, TMEM17, TMEM183A, TMEM212, TMEM229A,
TMEM229B, TMEM45B, TMEM51, TMEM60, TMEM63A, TMEM69, TMEM9, TMEM97, TMIGD1, TMPO, TMPRSS3, TMTC2, TNFAIP1, TNFRSF11A, TNFRSF8, TNFSF15, TNNC1, TNNI3, TNRC18, TOB1, TOB2, TOPBP1, TOR1AIP1, TP53BP2, TP53I11,
TPM3, TPRG1L, TRA2B, TRAF6, TRAK2, TRAPPC4, TRERF1, TREX1, TRIB1, TRIM27, TRIM31, TRIM33, TRIM34, TRIM46, TRIM72, TRNP1, TRPM7, TSC22D2, TSEN15, TSHZ1, TSHZ2, TSKU, TSLIG1, TSPAN14, TSPAN32,
TSPAN8, TTC39C, TTC7A, TTLL6, TUFT1, TXNDC16, TYRO3, TYSND1, TYW3, U2AF2, UBAP2L, UBB, UBE2F, UBE2H, UBE2V1, UBN1, UBR4, UBR5, UCP2, UFC1, UGT2A3, UGT8, ULK1, UNC119, UNC13D,
UNC5CL, UNC93A, UPF3A, USF1, USF2, USP22, USP25, USP33, USP43, USP53, USP6NL, USPL1, UTP14C, VAPA, VAV3, VDAC2, VIM, VPS13D, VPS37A, VPS37B, VPS37C, VPS45, VPS53, VPS72, VSIG10,
VSNL1, VSTM2A, VWA3B, VWCE, WAC, WBP4, WDFY2, WDR25, WDR74, WDR77, WDR81, WDTC1, WEE1, WEE2, WFDC5, WIZ, WNT1, WNT11, WNT2B, WSB2, WWP1, XCL2, XPOT, XRCC5, XRRA1,
YAP1, YEATS2, YEATS4, YIF1A, YOD1, YPEL2, YPEL3, YWHAB, YWHAZ, ZBED5, ZBTB10, ZBTB25, ZBTB33, ZBTB37, ZBTB40, ZBTB45, ZBTB7B, ZBTB8A, ZCCHC10, ZCCHC14, ZCCHC9, ZCRB1, ZDHHC1, ZDHHC2, ZDHHC22,
ZFAND3, ZFPM1, ZIC2, ZKSCAN1, ZKSCAN3, ZMIZ1, ZMYM5, ZMYM6, ZMYND8, ZNF114, ZNF143, ZNF181, ZNF33A, ZNF398, ZNF444, ZNF48, ZNF503, ZNF513, ZNF544, ZNF573, ZNF575, ZNF587, ZNF593, ZNF641, ZNF649,
ZNF669, ZNF678, ZNF687, ZNF688, ZNF782, ZNF787, ZNF792, ZNF799, ZNF839, ZNFX1, ZNHIT6, ZNRF2, ZSWIM6, ZZEF1

Study: PMID:25053715
